Organism: Homo sapiens
Source: Enrichr library Rummagene signatures
Set type: gene sets mined from supplementary tables of open-access papers
Resource: https://rummagene.com/

Labelled up (21):
ZNF35, ADM, TMEM265, PCDHGA4, GRB2, MICAL2, H3C15, ORAI3, DDX3X, RBPJ, MED29, H3C14, YY1, POMK, H3C13, FHL1, SLC38A12, PCDHGA8, PEDS1, PEDS1-UBE2V1, WNT5B

Gene set: PMC9389243-mmc2.xlsx-up U24 Vs I24-Unnamed 1
Study: PMC9389243
